Organism: Sus scrofa
Source: Gene Ontology annotations
Aspect: biological process
Evidence codes: IEA electronic annotation

Genes annotated directly: involved in, IEA (10):
FUS SERF1B TARDBP CDSN NUP153 MDM2 RIPK1 RIPK3 APP CSTB

GO term: amyloid fibril formation
The generation of amyloid fibrils, insoluble fibrous protein aggregates exhibiting beta sheet structure, from proteins.
Identifier: GO:1990000
Parent terms: is a protein metabolic process; is a supramolecular fiber organization
